cytotoxic T cell differentiation
Gallus gallus, Gene Ontology annotations

The process in which a relatively unspecialized T cell acquires specialized features of a cytotoxic T cell.

Identifier: GO:0045065
Synonyms: cytotoxic T lymphocyte selection; cytotoxic T-cell selection; cytotoxic T-lymphocyte selection
Parent terms: is a T cell differentiation
Aspect: biological process
Evidence codes: IBA biological aspect of ancestor

Genes annotated directly: involved in, IBA (27):
CD8A A0A8V0YZX3 A0A8V0YZX2 A0A8V0YZN7 LOC107053324 LOC121113232 LOC121110778 A0A8V0Z0H2 LOC121113234 LOC121106480 A0A8V0Z7M0 LOC107053306 LOC124417056 A0A8V0Z212 LOC107049168 LOC121106473 LOC121110775 A0A8V0YZA1 A0A8V0YZ20 LOC124416945 A0A8V0YZP4 A0A8V0Z0Z1 A0A8V0Z6S0 A0A8V0YZS7 LOC100857817
LOC107049158 A0A8V0YTA4
